TRAF6-mediated induction of TAK1 complex within TLR4 complex
Homo sapiens, miEAA, miRPathDB Reactome mature

microRNAs (15):
- hsa-miR-130a-3p
- hsa-miR-146a-5p
- hsa-miR-146b-5p
- hsa-miR-23b-3p
- hsa-miR-301a-3p
- hsa-miR-301b-3p
- hsa-miR-3666
- hsa-miR-4295
- hsa-miR-454-3p
- hsa-miR-488-3p
- hsa-miR-651-3p
- hsa-miR-653-5p
- hsa-miR-6716-5p
- hsa-miR-6730-5p
- hsa-miR-892b
